# muscle alpha-actinin binding

Organism: Mus musculus
Source: Gene Ontology annotations
Aspect: molecular function
Evidence codes: IBA biological aspect of ancestor; IDA direct assay; IEA electronic annotation; IPI physical interaction; ISO sequence orthology

Binding to muscle isoforms of actinin. Muscle alpha-actinin isoforms are found in skeletal and cardiac muscle and are localized to the Z-disc.

Genes annotated directly (8):
- Ldb3 (LIM domain binding 3): enables, IDA PMID:11696561; IPI with Actn2 (has input Actn2) PMID:10391924; IBA
- Mypn (myopalladin): enables, IEA; ISO
- Nrap (nebulin-related anchoring protein): enables, IDA PMID:10320340; IDA PMID:11732910; IDA PMID:12692149
- Pdlim2 (PDZ and LIM domain 2): enables, IBA; ISO
- Pkd2 (polycystin 2, transient receptor potential cation channel): enables, ISO
- Pkd2l1 (polycystic kidney disease 2-like 1): enables, IBA; IEA; ISO
- Synpo2 (synaptopodin 2): enables, IDA PMID:17923693
- Ttn (titin): enables, ISO

Genes annotated directly: enables, IBA (5):
Pdlim1 Pdlim3 Pdlim4 Pdlim5 Pdlim7

Identifier: GO:0051371
Parent terms: is a alpha-actinin binding
